AP-1 adaptor complex
Schizosaccharomyces pombe, Gene Ontology annotations

A heterotetrameric AP-type membrane coat adaptor complex that consists of beta1, gamma, mu1 and sigma1 subunits and links clathrin to the membrane surface of a vesicle; vesicles with AP-1-containing coats are normally found primarily in the trans-Golgi network. In at least humans, the AP-1 complex can be heterogeneric due to the existence of multiple subunit isoforms encoded by different genes (gamma1 and gamma2, mu1A and mu1B, and sigma1A, sigma1B and sigma1C).

Identifier: GO:0030121
Synonyms: HA1; HA1 clathrin adaptor
Parent terms: is a clathrin adaptor complex; part of clathrin coat of trans-Golgi network vesicle
Aspect: cellular component
Evidence codes: IBA biological aspect of ancestor; IDA direct assay; IEA electronic annotation; NAS non-traceable author statement

Genes annotated directly (8):
- apl4 (AP-1 complex subunit gamma): part of, IDA PMID:19624755; NAS PMID:19624755; IEA; IBA
- vas2 (AP-1 complex subunit sigma): part of, IDA PMID:19624755; NAS PMID:19624755; IEA
- apm4 (AP-2 adaptor complex subunit Apm4): part of, NAS PMID:26749213
- apl1 (AP-2 adaptor complex subunit Apl1): part of, NAS PMID:26749213; IBA
- aps2 (AP-2 adaptor complex subunit Aps2): part of, NAS PMID:26749213
- apm1 (AP-1 complex subunit mu): part of, IDA PMID:19624755; NAS PMID:19624755; IBA
- apl3 (AP-2 adaptor complex subunit Alp3): part of, NAS PMID:26749213
- apl2 (AP-1 adaptor complex beta subunit Apl2): part of, IDA PMID:19624755; NAS PMID:19624755; IBA
